Transcription factor: ZNF227 (zinc finger protein 227)
Species: Homo sapiens
Database: TransmiR v3, ChIP-seq

Level 1: binding at a predicted promoter (3):
- hsa-mir-6724-3
- hsa-mir-612
- hsa-mir-12136
